Osmia bicornis: curated Gene Ontology annotations
Source: UniProt-GOA
Evidence codes: EXP inferred from experiment

extracellular region (cellular component, GO:0005576)
- P0CD70 (Osmin): located in, EXP PMID:19109988
